Organism: Canis lupus familiaris
Source: Gene Ontology annotations
Aspect: cellular component
Evidence codes: IBA biological aspect of ancestor; IEA electronic annotation

Genes annotated directly (5):
- ARL13B (ADP ribosylation factor like GTPase 13B): is active in, IEA | located in, IEA
- DYNLL2 (dynein light chain LC8-type 2): located in, IEA
- IFTAP (intraflagellar transport associated protein): is active in, IBA | located in, IEA
- PHYH: located in, IEA
- PKHD1 (PKHD1 ciliary IPT domain containing fibrocystin/polyductin): located in, IEA

Genes annotated directly: is active in, IEA (10):
- DRD5 (dopamine receptor D5)
- GALR2 (galanin receptor 2)
- GALR3 (galanin receptor 3)
- NPFFR1 (neuropeptide FF receptor 1)
- NPY2R (neuropeptide Y receptor Y2)
- NPY5R (neuropeptide Y receptor Y5)
- SMO (smoothened, frizzled class receptor)
- SSTR3 (somatostatin receptor 3)
- TTLL4 (tubulin tyrosine ligase like 4)
- TTLL6 (tubulin tyrosine ligase like 6)

Further genes annotated to more specific terms (85):
- A0A8I3NUP4
- ANK3 (ankyrin 3)
- ARL3 (ADP ribosylation factor like GTPase 3)
- ARR3 (arrestin 3)
- BBS4 (Bardet-Biedl syndrome 4)
- CCDC66 (coiled-coil domain containing 66)
- CDHR1 (cadherin related family member 1)
- CEP250 (centrosomal protein 250)
- CERKL (ceramide kinase like)
- CFAP410 (cilia and flagella associated protein 410)
- CIB2 (calcium and integrin binding family member 2)
- CNGA1 (cyclic nucleotide gated channel subunit alpha 1)
- CNGB1 (cyclic nucleotide gated channel subunit beta 1)
- CNGB3 (cyclic nucleotide gated channel subunit beta 3)
- CRB1 (crumbs cell polarity complex component 1)
- FAM161A (FAM161 centrosomal protein A)
- GNAQ (G protein subunit alpha q)
- GNAT1 (G protein subunit alpha transducin 1)
- GNAT2 (G protein subunit alpha transducin 2)
- GNAT3 (G protein subunit alpha transducin 3)
- GRK1 (G protein-coupled receptor kinase 1)
- GRK7 (G protein-coupled receptor kinase 7)
- GUCA1A (guanylate cyclase activator 1A)
- GUCA1B (guanylate cyclase activator 1B)
- GUCA1C (guanylate cyclase activator 1C)
- GUCY2D (guanylate cyclase 2D, retinal)
- GUCY2F (guanylate cyclase 2F, retinal)
- HNF1A (HNF1 homeobox A)
- IFT140 (intraflagellar transport 140)
- IFT20 (intraflagellar transport 20)
- IFT57 (intraflagellar transport 57)
- IMPG1 (interphotoreceptor matrix proteoglycan 1)
- IQCB1 (IQ motif containing B1)
- KIFAP3 (kinesin associated protein 3)
- LCA5 (lebercilin LCA5)
- LOC487178 (protocadherin beta-15)
- LOC606831 (cell growth-regulating nucleolar protein-like)
- MAGI2 (membrane associated guanylate kinase, WW and PDZ domain containing 2)
- MAK (male germ cell associated kinase)
- MAP1B (microtubule associated protein 1B)
- MYO3B (myosin IIIB)
- MYO7A (myosin VIIA)
- MYRIP (myosin VIIA and Rab interacting protein)
- NPHP4 (nephrocystin 4)
- OCRL (OCRL inositol polyphosphate-5-phosphatase)
- OPN1LW (opsin 1, long wave sensitive)
- OPN1SW (opsin 1, short wave sensitive)
- OPN3 (opsin 3)
- OPN5 (opsin 5)
- PCARE
- PCDH15 (protocadherin related 15)
- PDC (phosducin)
- PDE6A (phosphodiesterase 6A)
- PDE6B (phosphodiesterase 6B)
- PDE6C (phosphodiesterase 6C)
- PDE6G (phosphodiesterase 6G)
- PDE6H (phosphodiesterase 6H)
- PEX6 (peroxisomal biogenesis factor 6)
- POC5 (POC5 centriolar protein)
- PRCD (photoreceptor disc component)
- PRPH2 (peripherin 2)
- RAB27A (RAB27A, member RAS oncogene family)
- RCVRN (recoverin)
- RD3 (RD3 regulator of GUCY2D)
- RGS9BP (regulator of G protein signaling 9 binding protein)
- RHO (rhodopsin)
- ROM1 (retinal outer segment membrane protein 1)
- RP1 (RP1 axonemal microtubule associated)
- RP1L1 (RP1 like 1)
- RPGR (retinitis pigmentosa GTPase regulator)
- RPGRIP1 (RPGR interacting protein 1)
- RPGRIP1L (RPGRIP1 like)
- SAG (S-antigen visual arrestin)
- SLC24A1 (solute carrier family 24 member 1)
- SLC24A4 (solute carrier family 24 member 4)
- SPATA7 (spermatogenesis associated 7)
- SPTBN5 (spectrin beta, non-erythrocytic 5)
- TBCC (tubulin folding cofactor C)
- TOPORS (TOP1 binding arginine/serine rich protein, E3 ubiquitin ligase)
- TSGA10IP (testis specific 10 interacting protein)
- TTC8 (tetratricopeptide repeat domain 8)
- USH1G (USH1 protein network component sans)
- VCAN (versican)
- WDR19 (WD repeat domain 19)
- WHRN (whirlin)

GO term: 9+0 non-motile cilium
A non-motile cilium where the axoneme has a ring of nine outer microtubule doublets but no central microtubules (and is therefore called a 9+0 axoneme).
Identifier: GO:0097731
Synonyms: 9+0 immotile cilium; non-motile 9+0 cilium
Parent terms: is a non-motile cilium
Child terms with annotated genes: photoreceptor cell cilium (85)
